larval s-LNv Pdf neuron
Drosophila melanogaster, Alliance of Genome Resources curated wild-type expression

Larval s-LNv neuron that expresses Pdf (FBgn0023178) from 4-5 hours after hatching and persists into adulthood (Helfrich-Forster, 1997). Its cell body is located close to the larval optic neuropil, into which dendritic fibers extend, spanning the distal and intermediate regions (Larderet et al., 2017). It projects to the superior lateral protocerebrum, where it has presynaptic terminals (Larderet et al., 2017). There are four of these cells per hemisphere.

Identifier: FBbt:00100167
Synonyms: larval Pdf-LaN; larval small pigment dispersing factor neurons at the medulla; larval sPDFMe; small PDFMe neuron
Parent terms: is a larval visual projection interneuron; is a neurosecretory cell of larval brain; is a larval Pdf neuron; is a larval s-LNv neuron

Genes expressed here (6):
- per (period): (third instar larval stage, immunohistochemistry) PMID:11264660
- l(2)Mai179: (larval stage, in situ reporter) PMID:11223816
- Pdf (Pigment-dispersing factor): (third instar larval stage, protein expression) PMID:10619432; (third instar larval stage, immunohistochemistry) PMID:11264660; 2 more
- Clk (Clock): (second instar larval stage, in situ reporter) PMID:26041931; (third instar larval stage, immunohistochemistry) PMID:26041931; 2 more
- cyc (cycle): (third instar larval stage, in situ reporter) PMID:26041931
- tim (timeless): (third instar larval stage, in situ reporter) PMID:17099895; (third instar larval stage, immunohistochemistry) PMID:17099895
